microRNA set: MHC protein binding
Species: Mus musculus
Database: miEAA, miRPathDB GO Molecular function mature

microRNAs (5):
mmu-miR-1960, mmu-miR-148b-3p, mmu-miR-152-3p, mmu-miR-378a-3p, mmu-miR-148a-3p
